# MPP 89

Organism: Homo sapiens
Source: Enrichr library DepMap WG CRISPR Screens Broad CellLines 2019
Set type: genes whose CRISPR knockout reduces the fitness of a cancer cell line
Resource: https://depmap.org/

Genes (219):
APC, TEFM, FGFR1OP2, TWF1, DGCR8, ARHGAP11B, C19orf25, ABCC10, SURF4, DMRTA2, DPH1, GPI, ABHD17A, SRRD, TIGD1, OR8I2, DNAJB6, EIF3J, TRMT6, BORCS5, CCDC106, EAF1, GOLGA6D, SNRPA, DNMT1,
LRWD1, CCDC144A, SMG8, DPH2, ADAT3, C6orf15, MAP2K7, GLRX3, CNEP1R1, NPIPB6, KCTD10, PSG8, EXOC2, INO80B, HJV, ZNF383, KRTAP4-7, ATP5PB, PCNX3, UBE4B, NPIPB5, TECR, ILK, CEP135, CEP97,
PPME1, OR4S1, CLPS, CTXN1, MSRB1, RAB18, ELOVL1, FPGS, PNISR, MRPS28, CCP110, TFAP4, ATP5PO, MRGPRE, PRAMEF5, ASF1B, VPS39, OGFOD1, KMT2D, GPX2, H3C11, RBM33, SAP130, PROCA1, ZFR,
RAB4B, ZNRF3, SUCO, ABCB10, UPF3A, BPNT1, LAMTOR1, ZFP57, PRODH, CEACAM6, TMEM97, C1QTNF5, H2BC15, ZNF469, ADAR, HSD11B1L, CDK12, POLE3, COQ5, KMT5A, GPATCH1, RBM4, ELMO2, PPIAL4D, TAMALIN,
HINT3, SPTSSA, DPH5, XYLT2, ELP4, MEAF6, RRAGC, CLPB, LINC02875, TRNP1, SDHAF1, MTRNR2L1, JUN, COG7, ODR4, NGDN, PLEKHN1, MYBPC3, WWTR1, MINDY1, ARHGEF7, SETD5, FOSL1, GOLGA6L6, BET1,
ASF1A, ZC3H11A, INTS12, CTDNEP1, TAF12, UTP6, MT2A, KNTC1, ACACA, CARM1, BOD1L1, MPZL1, INS, ACSL3, ARPC2, MED31, KIF18B, SUDS3, CHTOP, LEMD2, TREML2, RMND5A, DPPA2, USH1G, CTBP2,
ZZZ3, CBLN1, MIMS1, MBD3L2, C19orf67, ATP5F1A, WDR48, PI4KB, ALG12, H4C12, OR4M2, CCNE1, C11orf68, GON4L, PDGFRA, SAFB, LRRC75A, KIF22, PDS5A, FGFR1, LIN54, ATXN10, TBKBP1, ANKRD11, DPM3,
TMPO, C16orf86, CTU1, OSBP, ATP5PF, ABT1, TRIM49C, EXT2, OR4N2, KIF20A, COQ7, PALB2, ZC3H10, PTAR1, NAGLU, TEAD3, USE1, GTF3C3, LMNA, SP2, EXT1, NPM3, MXRA7, YPEL1, DOCK6,
MDC1, VPS54, CLK2, SCGB2A1, NCOR2, LIN7C, NDUFS8, E2F3, H2BC21, CELF1, GTF2F1, LENG1, PCED1B, NDUFB7, SYNCRIP, RNF26, WDR83, ANKRD52, PIP5K1A
